# Intrinsic component of membrane (part 2 of 2)

Organism: Homo sapiens
Source: Enrichr library Jensen COMPARTMENTS
Set type: proteins located in a subcellular compartment
Resource: http://compartments.jensenlab.org/

Genes, continued:
SGMS2, NGFR, PKD2L1, VAPB, TIMM17B, FAM163B, KCNK15, PCDHA8, FZD3, SERINC5, CLSTN3, GCNT7, SYNGR2, ZDHHC20, PLXDC1, HEPH, PCDHA1, MRGPRX2, OR52N5, SLC26A1, GFRA2, CDKAL1, UGT8, SLC30A9, SLC39A13,
TMEM91, SYNE3, ADAM11, PCDHB3, SLC18A2, MS4A8, SLC35E1, SUSD6, ELOVL4, PCDHAC2, FLRT2, PIANP, AGPAT2, KCNIP4, MFAP3L, POMT2, LMBRD2, CERS6, SLC5A5, KCNJ13, ARIH2OS, OR4F17, SLC2A8, ULBP2, VANGL1,
L1CAM, CD200, OR51H1, MGAT1, HSPA5, PIGF, SOAT1, SLC25A25, OR8K1, MUC15, CLDN5, MPZL2, TNFRSF11B, FNDC3A, DISP2, TMUB1, BFAR, ANKRD46, ABCA5, ITLN1, KIAA1549, ITGA8, SPATA31F3, TMC7, GPR158,
LRRC70, EVA1C, CNNM3, PCDHGB6, TMEM94, SLC25A12, MMP24, KCNH8, TMEM222, NRG3, CALHM4, GALNT14, OR2T3, SLC44A3, RNF150, CELSR2, GPR137B, OR8J1, TMEM120B, TREML1, TM9SF2, KCNG3, APP, FAM187B, EXT2,
TXNDC15, MLANA, OR5P3, NCR1, RRBP1, OR51V1, OR51I1, SDC3, SMIM7, YIPF2, RHO, GRM6, SORCS2, CNTNAP4, KIR2DL4, LYSMD4, NDUFB8, CHST14, TPO, SERINC2, JAGN1, MUC3A, PROKR1, BAK1, ADAM8,
ZDHHC24, GALNT13, FAM194C, ADGRF3, TNF, RNF170, RTN3, GDE1, FUT3, TNFRSF8, CT83, CLPTM1, OR10D3, SLC22A13, FADS6, RNF103, XKRX, TAS1R1, LDLRAD1, SLC22A17, SLC25A18, NOXO1, STX5, ALG14, TMEM102,
C3W5P5, KASH5, NPC1L1, IL17RE, AFG3L2, SEZ6L, TMUB2, GRM4, TMEM50B, OR6X1, MRGPRX3, SYT12, OR5L2, TMEM50A, OR13F1, GPR63, SUSD4, FADS2, SLC2A12, DMPK, SLC35A2, CDHR3, LRRC25, ATP2B1, SLC25A23,
ACER1, ANO3, LRRN3, SLC6A3, ADCK5, COX8A, MPP2, LRRC52, ASIC3, OR1C1, OR5K1, SERP1, HPS1, PIGC, SFXN2, FLVCR2, NMUR2, TIMM17A, PLPP2, MLEC, MOGAT3, NRM, CEND1, DAGLB, RHCE,
NIPAL3, UQCC3, ABCC2, CACNG2, FCRL4, SDC2, CDS1, SLC22A16, ABCC8, GLMP, PCDHB5, LY6E, TIMM21, MICU2, DGKE, CNIH4, NSG1, MT-ND6, SELENOK, BSND, ADAM19, SLC34A3, SLC25A34, SEC63, PLP2,
TMEM18, GOLT1B, CYC1, CYBRD1, CSMD1, B3GALT5, CHST9, IFI6, MCUR1, SLC10A2, ADGRG7, OR2L3, HLA-A, KCNE1, XK, C11orf87, GRIK2, GP1BA, SLC35D4, PLXNC1, CLIC1, FIBCD1, FPR2, SLC25A39, LRRC15,
DHRS3, GPR148, RPN1, PLXDC2, CD27, TLR3, CNTNAP3, NCF1, SELENOS, TRAPPC10, EMC6, PIEZO1, SLC35D3, TPCN1, TMEM278, GGCX, MC5R, CCR6, IL7R, GJB2, PCDHB8, PPM1L, TNFRSF9, NEGR1, CLCN1,
OR13C8, CHRNA7, PCDH11X, SLC60A2, TMED5, AQP3, AQP5, SLC2A13, SGCA, GPR42, MS4A4A, TMEM218, ATAD3A, SPCS2, P2RY6, OR2G6, MTNAP1, TSPAN3, GAL3ST2, MYORG, TMEM192, SLC17A2, CACNG1, LHFPL5, VAMP1,
SMIM20, MSR1, TMC6, PKD1L1, IGF2R, ABCB8, SLC7A9, TMEM132A, EPHA6, NPY4R, SLCO5A1, APOL1, CLDN14, FRZB, SLC37A3, DCLK1, OR9A2, SLITRK2, TOMM20L, FCAR, RNF133, KREMEN2, LYVE1, SEMA4A, KLRD1,
NIPSNAP2, MRGPRX1, GHITM, SLC30A5, ST8SIA2, ANPEP, SYPL2, P2RY8, PSD2, GLRA1, TMX4, OR10G2, RNF217, HS3ST6, ADGRE1, NPFFR2, XPNPEP2, SHISA4, CACNA2D3, HTR6, TMED7, MFSD6L, MFAP3, DRD5, CYSLTR2,
MARCHF3, ATP1A3, HLA-E, OR52I1, PTGFRN, LSAMP, ALPI, PIGM, SLC6A2, LYNX1, OR4F15, WLS, BTN3A2, LRP10, NPNT, SYNE1, ITM2A, POFUT4, NDFIP1, SPATA31A6, OR52N2, UNC5A, DSC1, F5H8K0, NLGN3,
OR2F1, NLGN1, LRRC66, SLC68A1, PXMP2, NPTXR, TMEM38B, DPAGT1, TYROBP, STXBP5L, PNPLA6, ATP1B1, SLITRK4, RNF43, OR51G2, HJV, WSCD1, OR10W1, RHBDF1, C1orf185, ATP1B2, CACNA1A, SLC39A3, IL15, OR5B12,
TPCN2, CLMP, HSD11B1, CHRNA4, KCNJ5, CLEC12B, HCN2, RGSL1, SPNS1, CLEC4G, RDH8, GLRA3, MAN2A1, TMEM132D, SLC30A1, INTS5, MPEG1, SSTR3, CHRNB3, HSD17B12, S1PR1, CHRNA6, OR5W2, SLC1A1, DMAC1,
GPHRB, TACR2, SCN8A, RELL2, LRRC3C, NDUFB6, TMEM196, NLGN4X, OR2T11, PTPRQ, CD1E, TGM2, SLC29A3, MLNR, MRC1, RASA3, SLAMF1, OR6Y1, SLC12A5, KCNK9, SLC17A9, PANX3, COX7B2, MMGT1, TRPM5,
HHLA2, MGST1, CSF1, PCDHB1, SLC5A4, NOX3, HAS2, AMIGO1, HAS1, OXA1L, ADCY4, OR51Q1, MCEMP1, OR7A10, LHFPL4, DERL1, TNFRSF19, OPN1SW, SLC4A5, MARCHF11, AKAP9, CNTN2, BOK, SLC25A4, OR5B21,
KLB, GOLGA5, PHB1, ITGA2, PLPP7, TMIGD1, ATP2B3, DIPK1C, ADRA1D, CDHR1, LCLAT1, HTR1B, CPT1B, SLC5A2, FAS, CTNS, TRPC6, TNFRSF13B, CKLF, GOLGB1, C3orf52, TMED8, TMIE, KCNT2, LILRA6,
SHISAL1, AVPR2, SLC39A9, SLC6A9, DLK1, SMIM10, ACHE, IL2RA, TSPAN11, FAM171A1, COA1, ZDHHC3, PAM, PNPLA8, POFUT3, ANKLE1, OR4A47, GJB1, RNF144B, UGT1A8, SCN5A, TNFRSF4, KCNK7, TPBG, KCNK2,
ELOA3DP, OR2V2, SPATA9, MS4A12, TMEM168, IL20RA, LRRC37B, SLC22A1, GYPC, OR5V1, PEMT, GPR35, ZDHHC11, HRH2, ENTPD4, OR10S1, CLEC1A, NCMAP, SFXN3, SEMA5B, LRRC8B, VSIG2, AKAP1, SLC15A4, EVA1A,
SLC35A3, GPC2, CATSPER2, ITPR1, CDH12, SYT11, SLC38A8, GJD2, SCD, ADGRF2P, FNDC5, CHST2, GPR135, BMP2, P2RX1, SLC38A9, MME, HTR5A, NCEH1, IFI27L1, ALG6, SHANK1, TMEM11, PIK3IP1, B4GALNT4,
KCNQ5, LCTL, YIF1A, ACVR1B, CDH5, MALRD1, NCAM1, TMEM179, PDE3B, CD9, SLC30A8, EFNB2, VSTM2B, PLPP1, ATP8A1, UQCRC1, RNF122, ADRA2C, SPAG4, SREBF2, TMEM253, FAAH2, MYO9A, SPACA4, TMEM109,
TMEM107, PINK1, KIR3DL3, TRHDE, RNF13, ZDHHC21, FCGR2B, RYR2, PSCA, BSCL2, NDUFB5, SYNDIG1, OTOA, SYT6, KCNC4, SLC13A1, UNC5C, ZYX, SSPN, OR2C1, SLC16A6, SEC11C, TMEM119, SLC19A2, NAALADL1,
ABCA7, FOLR2, C19orf38, PIP4P1, OR4C12, SHISA5, CPT1C, UPK2, PCNX1, HRH4, TMEM60, ST6GALNAC4, GPR68, LAT, TMEM39A, AXL, GP5, ADTRP, TMEM161A, PLXNA4, ANKH, LRRC53, NOMO2, OR2A12, PGAM5,
SMIM5, MAOA, ALCAM, CD200R1, SLC22A25, TOR4A, TMEM65, OR8D2, CISD2, LILRA2, OR10K1, TRAF6, VAMP2, NNT, GOSR2, FAM241B, STX17, TMEM145, OR5AN1, B4GALT2, VSIR, CDH26, OR4S2, ELFN2, PLPPR4,
SLC43A1, SLC35G2, OPN1MW2, IKBKB, ADAM18, GLP2R, ST6GALNAC1, CLSTN1, PRSS8, CYB561D2, C5orf15, CYBA, LCT, ASGR2, TRIM59, TAPT1, KCND3, MGAT4A, PCDH7, F5H6K3, HTR1D, FAT4, SEMA4B, RETREG3, RNF130,
TM7SF3, PIGR, ERN1, KLRB1, TRIM27, TMEM247, MT-CO1, KCND1, EXTL3, PLP1, PTGIR, NDUFA3, SMAD5, BEST3, SCN4B, CLN5, SYP, TNFRSF25, NRG4, MRGPRG, LILRB5, CAPRIN1, AQP12A, SI, ANO9,
SLC61A1, SLC26A9, PTCHD4, KCNJ6, CRIM1, LAYN, BORCS5, APOLD1, MDGA1, DGAT2, CLN8, SLC25A31, CATSPER4, IL2RB, NTM, PCDHA6, COMTD1, RER1, EMC9, GET1, ESYT2, TRIQK, ZDHHC2, PTGES, SYT10,
COQ8A, NALCN, OR9Q1, FAP, NETO1, LYPD3, TMEM88, KLRF1, GALR3, EMC4, OR51B5, PTPRM, MOGS, ST8SIA6, TMEM54, ARV1, TRPM1, GRAMD1B, MUC4, NEU3, LOC646862, UQCRB, ABCA8, B3GNT2, SEC61A2,
ROBO3, NDUFB4, CD200R1L, ENTPD7, FKBP11, PMEPA1, TAS2R38, PERP, GGTLC3, MGAT2, RNF183, CHSY1, SYNGR1, GPR183, OPN4, TRDN, NDUFB11, OR52L1, MBTPS1, EMP2, MTCL3, OR10R2, KIRREL3, EPCAM, CADM4,
GABRR3, ERGIC2, PCDH9, OR56A1, GDAP1, SLC4A4, PROKR2, SUN1, MAEA, PCDHGC3, SLC38A2, NT5E, ENTPD1, SLC7A6, ATP6V0C, SHISAL2A, GPR17, GLIPR1, HVCN1, SLC19A1, OR6C6, DSC3, OR4F3, IL17RD, RXYLT1,
PARM1, CSMD3, LRRC4C, RNF144A, GAL3ST1, S1PR3, PRSS22, TRPM2, OGFOD3, CHPF, SYPL1, OR8B3, CD19, GJA9, SPACA1, SLC22A5, IL22RA2, CHST1, IL17RA, TMEM184B, GNPTAB, SLC25A41, SLC22A9, ITPRIPL2, OR51L1,
OR51F2, E9PJC4, TMEM219, GABBR1, NETO2, GPR85, UGT1A7, CTLA4, SLC17A6, SLC51B, TMEM87B, LRRC37A2, CX3CL1, UPK1B, SYT14, BST1, HHATL, TRAT1, GPER1, OR4M1, CALN1, OLFM3, CPLANE1, TIMM23, PITPNM2,
TNFRSF12A, SNN, FAM162B, PLSCR2, HSD17B7, TBL2, ASTN1, CLPTM1L, RAMP1, FMO6P, GABRD, TGOLN2, TAS1R2, TAS2R41, TAS2R7, SLC6A6, GPR174, PCSK5, MEGF11, KRTCAP3, DUOXA2, OR52K1, GRIN3B, TMEM26, KCNK10,
SLC6A14, CDH19, XKR3, MRC2, VPS45, SMIM13, SLC71A3P, OR6C74, CLDN10, AGTR1, EMC8, UGT2A3, SPATA31A1, EXTL2, FCER1G, BDKRB1, SLC67A2, TMPRSS9, PILRB, OR4E2, ITGA3, LRAT, CD300A, TMEM97, GALNTL5,
MSMO1, NRG1, SLITRK6, RAPGEF2, LEPROT, NIPAL1, SLC4A8, PLPP5, BCS1L, GRM8, TIGIT, SEC14L6, HTRA2, B3GNT6, STX1A, PKD1, ABCB11, VWC2L, ITGAX, EVA1B, SELP, MMP23B, IFITM2, PIGL, TRPC7,
PLXNB3, CCDC51, SLC47A1, PLPPR5, SLC7A8, OR5F1, ANO5, GJD3, SDHD, UGT3A2, MISO1, WSCD2, ATP5MK, ST3GAL3, GPR87, TMEM74, CHRNG, AWAT1, TMED6, MADCAM1, CCDC180, PCDHGC5, TMEM129, COX10, RASAL2,
NDUFC2-KCTD14, SELENOI, HLA-DPA1, CD74, MFSD12, B3GALT1, METTL23, IGSF6, SLC9A9, SCN2A, CYB5R1, HLA-DOA, CACNB4, PEX16, CTAGE4, PTPA, JAM3, CLEC4D, ADGRE3, C16orf54, TMEM144, TMEM127, OPALIN, SLC36A3, DAD1,
OR5D18, C1orf162, AKAP6, CD63, OR2S2, PKD1L2, C1GALT1C1, OR3A3, THSD7A, ANO8, TMEM243, TMEM256, HTR3A, SCN7A, SAMD8, ADCY1, TLR9, DERL2, ABTB3, OR2T5, DGCR2, FCGR3B, SLC47A2, EDA2R, SGPP1,
HCN4, FITM2, C1GALT1, LEMD1, TENM3, MERTK, FOLR1, C6ORF50, GPA33, TGFA, PCDH15, PHEX, SYNE2, P2RY1, EBAG9, TMEM255A, SFXN4, SIGLEC15, RETREG2, SLC16A13, CDH4, NALF2, OR2W1, ICAM4, G6PC2,
TMEM190, IL4R, AVPR1A, GALNT8, PCDHGC4, SLC6A20, FLT3, HFE, CDH11, ERN2, ERMARD, TRPM3, LRRC37A3, KNCN, STIM2, OR2B2, OR51A2, LOC100132247, ST6GAL2, APOO, TEX28P1, P2RY14, NINJ1, TPTE, TRAM1L1,
CREB3L3, NCKAP1L, TMEM215, LIFR, NAALADL2, EPS8, ST8SIA5, PCDHA7, OR8B4, SCARB2, HACD4, RRP12, GCNT2P1, CD247, CNNM4, ESAM, SLC22A14, SIT1, ARL6IP5, CYBC1, GPAA1, ADGRG1, CD59, MUSK, TRPM4,
MALL, TAPBP, OR4C5, CREB3L4, KMO, COA3, SLC35E2A, MIMS2, SLC66A2, MIEF1, B3GNT1, OR7C2, GPRC5A, VPS35L, OR2M3, SLC26A7, GXYLT1, CD40, ADAM22, CEPT1, PCDHGA11, P2RX4, YIPF4, PIGB, LINC02912,
SMIM14, TMEM183A, NUS1, DLG4, PIGV, SLC2A9, SLC44A5, MARCHF6, TGFBR3, SPNS3, GHR, FZD2, PMP22, SRPRB, LARGE1, PTPRA, TMEM164, PTPRN, MS4A10, OR2A14, TFRC, OR4C6, TCTN3, SFT2D3, B4GALT3,
MGAT5B, CDC50A, PIGY, VN1R4, TMEM267, GLG1, SLC66A1LP, SLC7A11, PCNX2, ATPSCKMT, SPATA31D1, ENPP3, TMTC3, CD7, ELOVL3, GOSR1, ADCY8, SLC24A2, KCNV1, CLDN3, SLC16A12, PLAAT4, ABCD3, OR4X1, DHCR7,
CCR9, BST2, SLC25A30, CLEC6A, TNFSF11, CLEC4E, CD33, MMD2, STX16, SLC46A3, CLDND1, AGPAT4, HILPDA, ARFGEF3, OR10X1, OR5C1, PLET1, DGAT2L6, IFNAR2, LRP5, UBR4, ZMPSTE24, LRIG1, PCDH19, TMED2,
PGAP1, GPR82, SLC1A5, KCNJ3, OR2T35, BCAP31, MEP1A, BNIP3, KHDC1, FUT4, MACO1, TMEM59, TMEM258, SEMA7A, IL1R2, GABRB3, MS4A3, FUT6, PTGER4, PRR7, HERPUD2, F2R, FUT2, TIMD4, CALR,
SLC51A, ZDHHC4, VMA21, CDRT15L2, LEPROTL1, OR4D5, C10orf105, SLC16A8, CA14, CD1D, CFTR, M1AP, TMX1, PTK7, IFNGR1, CDH23, B4GALT7, PRSS55, TMBIM1, LILRA1, CXCL16, KCNN3, CACNB2, GRM2, TACR1,
KCNK18, CACNA1C, SLC7A14, OR4K14, CERS3, SIRAL2, OR10J1, CHPF2, ACKR4, SPRN, TAS2R31, TAS2R14, SMPD2, KCNA5, GPR176, OR52E4, CR1, RTP1, AQP4, TIMM22, PLPP3, SYNE4, OR2Z1, GALNT17, GLP1R,
GRIN1, NDST4, A4GALT, EPHB3, MANEAL, MARVELD3, GDPD2, NRG2, DLL3, KCNK4, SLC10A6, RRH, THSD1, FUT9, VCAM1, OR8H2, SLC38A1, OR13C3, TMEM8B, ANKLE2, OR1N1, HACD1, PEX11B, OR2T33, IL18RAP,
QSOX2, OR4F5, DDR1, RHBDF2, LAG3, FUT7, PTPRN2, CDH15, REEP1, FLNB, GML, GABRP, BAMBI, TM2D3, MS4A15, MUL1, DUOX1, SRD5A1, OR2A42, KCNJ15, GALNT15, LDLRAD4, DRD1, STX12, CD4,
CD1B, C7, CABP7, COX20, TMEM116, RNF223, OR10A7, CLDN19, VSIG10L, PGAP6, TSPAN19, GIMAP5, FZD4, HCRTR2, NKAIN2, SLCO1A2, NDUFA1, DCBLD2, AMOT, MC4R, NTSR2, FXYD2, TEX38, TMEM203, SLC9A4,
CD3G, VMA12, CLEC14A, CDH22, PCDHB16, GRM3, KCNK16, C14orf180, OR1L8, PTGES2, CCRL2, SLC25A47, S1PR2, SDK1, AGMO, GGT7, TLCD3A, NOTCH3, ADGRB1, TVP23B, FAXC, DAB2IP, TMCC1, NKAIN1, FOLH1,
OR4D6, PEX11A, PTDSS1, PDGFRA, CYP4V2, SLC35B1, KRTCAP2, SLC10A4, TMEM86A, BTC, LINC02903, TNFRSF17, ERMAP, RHBG, ABCA13, MARCO, KCNQ3, ZACN, TMEM63C, PNLDC1, SLC25A14, RAMP3, DRAM1, RECK, NKAIN3,
LPAR1, SUN3, PILRA, SHISAL2B, C9IZ59, NRXN2, ULBP1, ABCC10, WFS1, NLGN2, ADGRL1, OR1J1, SLC25A6, GOLM1, GPR142, OR10A4, OR1K1, JAG2, LRRC3, SLC25A1, ST7L, LINGO4, VIPR2, CDH20, ATP1A1,
RFNG, MAL, ITPR2, AMIGO3, ASTN2, CD81, IER3, NECTIN4, SLC39A1, ACKR5, OR5M10, TMEM240, SLC25A38, SIDT1, TMEM252, CYP4X1, TLR5, TIMM50, ADRM1, ATP6AP2, LOC388849, GLRB, IRAG1, SNX14, BEST2,
CD46, SIGLEC1, JPH2, HS3ST3A1, STX11, CACNG5, TMPO, OR5J2, SLC29A1, NDST3, CYBB, OSCAR, PROM2, COMT, OR52J3, FPR1, CYP2E1, CXCR6, OR52W1, OR2L5, ADAM2, LMAN2, LVRN, THBD, SLC27A5,
SCARF2, FCGR2A, TSBP1, TMBIM4, BTNL2, DEMA1, OR10J5, CDH2, OR2D2, MS4A5, CNGA4, SLN, IGSF3, SNHG28, TSPAN8, CRB1, TMBIM6, ATP6V0A2, SIGIRR, KCNV2, SYT15, KCNN2, LRP11, GJC1, STEAP1B,
REEP4, SLC41A2, LRRC4, UGT1A1, SLC24A4, UPK1A, DENND5B, KCNH1, APMAP, SMDT1, SLC14A1, REEP5, FAM174B, OR1M1, CHST13, ROBO4, SLC9A2, SLC30A4, TMEM169, PIGZ, CD1A, ABCC6, PTPRJ, CHST3, PCNX3,
HCAR1, ATP11A, HACL2, MRAP, SPATA31A5, SDCBP, SIRPG, ANTKMT, SLC12A7, OR10H5, F10, ASIC4, SLC6A13, SERP2, FIMP1, SLFN12L, ERBB2, GPR25, UGT2B10, UBIAD1, SUSD3, ERLIN1, NUP210, VSIG4, IER3IP1,
TMEM70, NECTIN3, FLRT1, PCDHA4, CHRNA3, C19orf18, MST1R, MPP1, OR2V1, CLEC4C, SDC4, SMPDL3B, A4GNT, SLC17A8, GPR137C, G6PC3, PDZK1IP1, ATP6AP1, PLLP, SLC3A2, FRS2, SLC49A3, OCA2, NPSR1, LYN,
SLC27A3, CLDN25, SUN5, P2RY13, HTR4, KCNC1, MIGA1, GABRA1, LRP2, SEC11A, NALF1, TMEM14C, INSRR, LMTK1, OPRM1, KCNK3, CYP20A1, SLC17A3, PCSK4, EVC, TMCO5A, SLC10A7, ACKR2, SCN4A, GLDN,
OR14C36, TMEM178B, NRP1, MS4A4E, SLC5A11, TAS2R40, DST, SYNGR4, IYD, TMEM61, TENM1, PCDHB15, TAAR6, GABBR2, SEMA5A, MUC21, PCDHGB4, LINGO3, OPN1LW, NTRK3, LNPK, THY1, AQP8, CD300LG, GHSR,
FAT1, MEGF10, OR51B2, CHRM3, CMTM1, ABCA9, CREB3L2, CYP4F12, CSPG5, SLC16A14, YIF1B, ESR1, HECTD4, CHPT1, PRSS42P, LRBA, ZDHHC9, TMEM17, TMEM177, ABCD4, ADGRB3, CAMLG, PET100, GALNT6, ATL1,
EFNA2, KCNH5, UPK3A, PCDH18, SLC9A3, SEC61A1, ASAH2, ADGRE2, FKTN, SPATA31A7, CCDC167, SDHC, TMEM123, NDFIP2, CCKAR, SLC16A10, ITGA5, KCNG2, GRM5, CASQ2, LRRN1, SCARA3, PRIMA1, SLC4A9, DPEP2,
CWH43, POM121, SEC14L4, MUC12, SLC45A3, CTAGE8, TRAF3, SLC6A16, PROCR, SNPH, CHRM1, TMEM140, KCNA6, SEMA4F, TSPAN15, OR4D9, COX6C, UCP3, FZD7, SEL1L, KCND2, SLC8A3, CLSTN2, PLXNA2, OR5AU1,
ABCC9, UNC5CL, CYB561A3, SERTM1, ELAPOR2, SLC5A8, LIME1, OR14A16, PTPRE, OR13C9, SHISA8, CACNA2D2, GABRR1, TOMM20, RTN4RL1, MFSD2B, GPR179, TM6SF2, DIO2, FNDC9, PIGO, BID, TAS2R5, KCNA7, OR52M1,
CDC50B, SLC38A5, PCDHGA7, TNFRSF10D, GPNMB, RNF215, FNDC10, FZD8, PEX26, TBXA2R, SLC6A8, PLAUR, OR9A4, CNTNAP2, CACNA1B, NEO1, LPCAT1, TRO, CNNM2, CD274, NRSN1, TMPRSS7, CFAP95, MUC1, UMOD,
SPCS1, CHST8, FA2H, CACNA1I, HGSNAT, SLC25A42, SHISA3, HS6ST1, ADAM33, SEMA6C, PRCD, OR2A7, OR8B8, FNDC3B, TMEM95, OR2J3, EMD, GPC5, FFAR3, OR10P1, KCNG1, TMEM156, MAG, SLC25A51, LFNG,
ANKAR, CNIH1, EXT1, STX4, RDH16, GPR18, TREM2, ZBED8L, INSIG1, DHRS7B, DSEL, LPAR3, ST3GAL6, SRD5A3, IL27RA, OR6K3, OR6C76, NUP62, HCN1, SEC61G, TMPRSS4, OR52A1, NPHS2, TRAM2, TACSTD2,
HYAL2, TAAR8, TMEM89, ART4, DNAJC18, STAB2, ANTXR1, OR52N1, CYP2U1, SLC30A6, FUNDC2, DEGS1, MCOLN1, MGAM, TMEM167B, KCNS3, COLCA1, STOM, OR6C2, LRP12, NMBR, OR2L13, ARMCX4, PLN, USP19,
ICAM5, SLC35E3, LY6K, OR14I1, TMEM263, SLC6A7, GPR84, RASAL3, SPATA31A3, SLC25A44, FZD10, PCDH17, SLC35G6, TMX2, TMEM154, SHISA7, ERMP1, KCNIP2, LRRC55, SLC48A1, KCNB2, MPP3, TMEM14EP, CA4, CXADR,
OR4D1, LYSET, CD47, C3orf80, CLDN22, PEX2, SLC4A7, ITGA10, BCL2, CLDN1, STOML1, BTN3A3, BNIP3L, TECTB, STRA6, CLDND2, RABAC1, ECSCR, IL33R, FAM74A4, SMCO3, GJC2, HTR1A, PCDHA9, ERAP1,
LRFN5, ATL3, NF1, ITGB8, EMB, UST, EMCN, HRH3, TMEM200C, LRFN4, KCNJ10, SLC25A52, RNF139, CCR3, CNTN6, SYT2, OR9G4, DNAJB14, PAQR7, GPR37L1, GRIN3A, ABCG2, KCNMB2, CHCHD6, SLC27A4,
CNTN4, TMEM151A, IL1RAPL1, SCNN1A, FXYD7, DCHS1, APLP2, CD68, TMEM31, BDKRB2, OST4, HLA-B, ADGRA1, FER1L6, SLC24A1, TXNDC11, ARHGAP42, CHST10, TMCO4, RARRES1, NIPA2, NOXA1, SLC35G1, CCDC107, MT-ATP6,
ERAP2, C20orf141, FICD, SLC25A46, SDR16C5, SLC35F2, IGSF8, COL25A1, NIPA1, MTFP1, OR8D4, VAT1, CYP26C1, APCDD1L, IRAG2, NRN1L, OCLN, ALG9, IRS1, NDUFB3, DNAJB12, SLC4A3, UGT2B11, PTTG1IP, LY6G6D,
UGT2B4, COX7B, GALR2, TOMM34, SLC28A2, ATP6V0E2, TM4SF20, ITGA7, CLDN4, SLC25A36, ALG8, PTDSS2, OR13C2, OR56B1, NTSR1, CD96, TECRL, ATP12A, IMPG2, SLC4A10, CYP4F11, MT-ND1, ECE1, PTGIS, VTCN1,
PLEKHB2, PLVAP, ADGRF5, IL22RA1, ENTREP1, OR52R1, PISD, LOC619207, SPATA31E1, SLC25A22, DIABLO, CORIN, TMEM68, ART1, ATP13A5, CERS1, OPN3, OR5B3, SSR4, TRAM1, ROM1, ACP3, NOC4L, GJB3, ATP7A,
SV2C, VSIG1, GABRG1, CNTNAP3B, LPAR4, MEGF8, NOMO1, TREML2, CD3E, PTPRT, OR52H1, ALPL, OR9K2, CX3CR1, OR51T1, SLC38A10, POM121C, ADRB2, SLC25A43, TMEM202, OR14A2, TAS2R43, GALNT1, TMEM63B, RHBDD3,
FURIN, ATP13A3, PVRIG, OR2AT4, TMEM126B, TLCD4, CATSPERQ, JAM2, CNPY2, LRIG2, SLC26A5, CATSPER1, OR2T34, SHISA9, POPDC1, FGFR4, SLC9D1, TRPC3, TRAF5, TMEM130, GABRE, CNGA1, PRTG, ADGRE5, PARP16,
ITPR3, OR8D1, CXorf66, ARMC10, SLC35F5, FXYD5, TAP2, VOPP1, CMTM3, SLC35H1, SLC8B1, ZDHHC14, OTOF, TSPAN9, NCF4, RHEX, ZNRF3, MANEA, ACER3, HPN, RPN2, EPHA4, ITGAM, TMEM150A, CLDN20,
OTOP2, ITGAL, FAM151A, GCNT3, CD300LF, OR2M4, CD302, LRRC24, GLT8D2, TBC1D20, TMEM108, FAM187A, CNGA2, GRIK5, MRS2, MCHR1, RHBDL1, GJA5, OR2AE1, MT-ND4L, PANX2, TNFSF12, CLCN2, SQLE, VNN3P,
GPR65, PCDHA12, LPL, OR5T2, CATSPERE, SSTR1, RPRML, CLCNKB, LINGO1, CEBPZOS, SMIM21, OPRL1, IGSF9, PAG1, LRRN4, SLC25A29, TLR8, CHRNA9, CPO, ZP2, MICU3, VWC2, PODXL, OR5K3, PCDH8,
SECTM1, TNFSF13B, SLC22A7, HAVCR2, SYT4, C1orf115, LINGO2, VSIG10, CDH18, SLC39A5, GREB1, NFASC, FAM209A, CLEC4M, ATRN, PEX14, STYK1, FATE1, TPTE2, SPEM2, ADIPOR2, IL6R, OR6N2, CTXN2, APRG1,
P2RY10, PIGG, SCAI, AQP12B, STEAP1, ADAM10, IGFLR1, FOXRED1, ZDHHC16, SCARA5, OR8U3, TMEM223, TNFRSF6B, TMEM38A, SLC2A10, B3GALT6, MFSD11, OR6J1, TVP23A, SLC34A1, HEG1, SCN3A, SYNJ2BP, SGMS1, SIGLECL1,
TBXAS1, PKD2, CDAN1, A5PLQ8, SLC39A14, SLC26A8, IL12RB2, PCDHGA4, PLPPR1, GPR139, BCL2L10, PCDHB2, UQCC4, OR4K5, BCAP29, SIGLEC7, MAJIN, TMCO6, NKPD1, CRELD1, TRPC1, POMK, TMEM150C, DPM3, HLA-C,
LETMD1, PTPRZ1, VAPA, NDUFB1, MGAT4C, NRXN1, SCTR, BSG, ATP2A2, ABCA10, F3, OR1E2, ST3GAL1, CHRNB2, ARMCX6, SIGLEC8, SPACA3, MPZ, COL13A1, ZDHHC23, LTBR, STAB1, ARSH, TMEM74B, PTPRS,
FPR3, CADM1, OR5B2, CSF2RB, CD300E, MARCHF9, ARMH4, SMIM1, NDUFAF6, ATP8B4, TENM4, LRP6, PTPRC, TNFRSF10B, IMMT, TNMD, ABCA1, TMEM220, TMEM210, CD3D, LGR5, FAT2, MYADML2, P2RX6, PDGFRB,
UQCR11, ACSL1, FRRS1L, GASK1B, SLC8A1, HTR3E, FRMD3, LYPD1, PLSCR4, ALPP, TMEM200A, HTR1F, NPY1R, LRP4, CACNA1H, OR11H6, TNFRSF10C, GPR153, B3GALT4, TMEM208, JAML, TMEM212, MANSC1, CLDN2, ABCG8,
OR52D1, MMP25, IMMP2L, AADACL4, TIMMDC1, DNER, TSPAN2, GAPT, SSTR2, NLGN4Y, NTNG2, MEGF9, OR6B3, PCDHGA3, KLRG1, SLCO4C1, LRRC26, LTB, OSMR, SLC38A11, SLC52A3, INPP5B, CXCR3, JPH4, MYOF,
GCNT2, STEAP4, TAS2R16, DPP4, ABCC4, OR1F1, LMAN2L, PLXNB1, SLC18A1, DSCAML1, CERS4, GABRQ, HLA-DMB, IL20RB, GRID1, MICOS10, ADGRL2, HCRTR1, PRKD1, CNEP1R1, GPR31, KCNMB4, OR4K2, LMTK2, P2RX7,
TMPRSS12, ENG, SLC16A4, TRPV4, KIT, EMC7, SLC39A12, SLC35A5, ST6GALNAC5, MARVELD1, RYR1, CHRNA10, AMIGO2, KCNA3, QSOX1, SLC27A1, SDR42E1, TLR4, GOLT1A, OXTR, OR6A2, SLC13A2, SGPL1, SLC9C2, OR1D2,
MBOAT2, MROH7, SLC1A6, KRT10-AS1, CAV1, TECTA, IL36R, TMEM134, RTN4RL2, TAS2R42, BMPR1B, ADAM17, TMEM72, TMEM147, ABCC11, MOG, SMCO2, TRPC4, FAM241A, BTN1A1, LOC440335, ATP5MC1, LTC4S, TOMM7, GPR26,
KIR2DL1, CD83, GJB6, GPX8, FCRL2, ADCY3, HEPHL1, HLA-DRA, ELOA3P, ROBO2, KCNB1, CA9, DNAJC4, ATP2A1, MCOLN3, SLC35F4, OR4P4, HTR2C, EFNA1, VNN2, TLR7, EVC2, FAM234B, HM13, CKAP4,
SMAGP, AJAP1, PCNX4, ITGAE, ACKR3, SLC6A4, ACSL6, CLDN15, ATP2B4, SLC25A3, KCNS1, BTN2A1, KCNC2, DUOX2, TMEM160, SUSD2, SPTB, ATP4B, SLC39A4, MRGPRE, ATP6V0B, TEX261, TMED9, MTDH, RGMB,
OR4C3, UGT1A4, OR10A2, AMN, C5AR1, LINC00862, OR2T2, PKDREJ, BCAM, SLC16A2, KEL, SLAMF6, BOC, IFI27L2, TMEM100, CMTM2, OR10G9, AQP11, TNFSF8, SLC9C1, MRGPRX4, PGRMC1, SCAP, C8G, KDELR3,
GJE1, OR10H1, IL12RB1, SIRPB1, ODF4, NRP2, DNAJC15, ST3GAL5, OR6F1, MMP15, TM4SF5, LY96, ABCC5, KCNIP1, TAFAZZIN, B3GLCT, DSE, OR51I2, CDH7, ROS1, CEMIP2, EMC1, OR2K2, SLC27A6, COX7C,
NTNG1, QRFPR, SLC2A2, AIFM2, KCNAB3, OR13J1, EPHA2, RNF128, SORT1, SLCO1B3, CD300C, C3orf49, ADRA2A, CDON, GNRHR, LRIG3, CYB5B, ADGRF4, GPR55, SLCO2A1, HTR3C, HHIP, ADGRA3, TMEM266, CACNA1D,
TMPRSS11F, OR5H15, LPAR6, PTGER2, OR12D2, EPHA1, SCNN1G, SLC39A10, PLAAT1, SLC4A2, SLC24A3, LY6G6F, ABHD3, KCNJ9, NEMP2, SMIM19, RASAL1, TBC1D9B, NUP210L, PITPNM3, TOMM5, SMIM2, TRPV1, IFITM10, NYNRIN,
OLFM2, B3GAT2, CLDN16, CLDN18, CD2, PMPCB, P2RX2, RHD, ST6GALNAC2, OSBPL5, OR5M11, GLRA4, RPP38-DT, CLCA2, OR51G1, OR13H1, TAS2R39, TMEM131, PGBD5, SMIM9, LRIT1, ZDHHC22, SLC7A2, IFITM1, VMP1,
CD28, ENPP2, KCNJ8, TMIGD2, GPR15, TRPV2, TRPV5, GCGR, SLC5A10, LILRA4, HIGD1C, IL17RC, PLPPR2, UGT1A3, PIGK, FRRS1, OR52B6, OSTM1, BTNL8, SLC71A1, NPBWR2, TMEM106C, LTB4R, KLRC1, MARCHF8,
TMEM184C, LAIR1, CALHM3, COX8C, CELSR1, LRFN2, CACNG4, RNF182, RTN1, ERVV-1, KCNJ14, OR11G2, OR56A3, RTP5, UBE2J1, ALG1, OR4C11, ULBP3, ROMO1, OR10K2, MSLN, XKR9, PXMP4, FFAR4, SLC16A11,
KCNF1, TMEM9B, ELOVL7, GPR62, GIMAP2, LEPR, OR11H4, OR6C4, ADAM9, LHFPL2, SMCO1, NINJ2, TSPAN33, GGT2P, PAQR5, HNRNPM, SMAD1, OR2AG1, OR4N2, MTARC1, OR2D3, GREB1L, ASIC2, SHISA6, SLC38A7,
LSMEM1, LYSMD3, OR10A3, GDPD1, FAM8A1, OR8B2, CRIPTO, TMEM40, OR51B6, RHBDD2, SLC25A48, GABRB1, FGFR2, OR2A1, RARG, RHBDL3, SLC35G3, SCN2B, ENPP5, TAS2R30, SLC24A5, TMEM128
